GO term: oxidoreductase activity, acting on the CH-NH group of donors, quinone or similar compound as acceptor
Species: Mus musculus
Database: Gene Ontology annotations
Description: Catalysis of an oxidation-reduction (redox) reaction in which a CH-NH group acts as a hydrogen or electron donor and reduces quinone or similar compound.
Identifier: GO:0016649
Parent terms: is a oxidoreductase activity, acting on the CH-NH group of donors
Child terms with annotated genes: electron-transferring-flavoprotein dehydrogenase activity (3); proline dehydrogenase activity (2)
Aspect: molecular function
Evidence codes: IBA biological aspect of ancestor; IEA electronic annotation; IMP mutant phenotype; ISO sequence orthology

Genes annotated directly (2):
- Prodh (proline dehydrogenase): enables, ISO
- Prodh2 (proline dehydrogenase (oxidase) 2): enables, IMP (occurs in mitochondrion; has output (3R,5S)-1-pyrroline-3-hydroxy-5-carboxylate) PMID:26655602; IBA; IEA

Further genes annotated to more specific terms (3):
Aifm2, Etfdh, Aifm1
